GO term: protein dimerization activity
Species: Arabidopsis thaliana
Database: Gene Ontology annotations
Description: The formation of a protein dimer, a macromolecular structure consists of two noncovalently associated identical or nonidentical subunits.
Identifier: GO:0046983
Parent terms: is a protein binding
Child terms with annotated genes: protein homodimerization activity (265); protein heterodimerization activity (143)
Aspect: molecular function
Further genes annotated only to more specific terms: 369
Evidence codes: IEA electronic annotation; IPI physical interaction; ISS sequence or structural similarity

Genes annotated directly (18):
- AT1G29870 (tRNA synthetase class II (G, H, P and S) family protein): enables, ISS
- AT1G29880 (glycyl-tRNA synthetase / glycine-tRNA ligase): enables, ISS
- AT1G32580 (plastid developmental protein DAG): enables, IPI with MORF9 PMID:25583991; IPI with AT1G72530 PMID:25583991; IPI with AGI_LocusCode:AT2G33430 PMID:25583991; IPI with MORF6 PMID:25583991; 3 more
- AT1G72530 (plastid developmental protein DAG): enables, IPI with AT1G32580 PMID:25583991; IPI with MORF6 PMID:25583991; IPI with MORF3 PMID:25583991; IPI with RIP1 PMID:25583991; 1 more
- EDD1 (glycine-tRNA ligase): enables, ISS
- EMB1444 (basic helix loop helix (bHLH) DNA-binding superfamily protein): enables, IPI with AT1G29950, AT1G68810, BHLH32, AT5G50010 PMID:41001842; IEA
- MAP65-1 (microtubule-associated proteins 65-1): enables, IPI with MAP65-1 PMID:15273298
- MORF1 (multiple organellar RNA editing factor): enables, IPI with AT1G32580 PMID:25583991; IPI with AT1G72530 PMID:25583991; IPI with MORF6 PMID:25583991; IPI with MORF3 PMID:25583991; 2 more
- MORF2: enables, IPI with MORF9 PMID:25583991
- MORF3 (plastid developmental protein DAG): enables, IPI with AT1G32580 PMID:25583991; IPI with AT1G72530 PMID:25583991; IPI with MORF6 PMID:25583991; IPI with RIP1 PMID:25583991; 2 more
- MORF4 (high molecular weight subunit-like glutenin): enables, IPI with MORF3 PMID:25583991; IPI with RIP1 PMID:25583991
- MORF6 (plastid developmental protein DAG): enables, IPI with AT1G32580 PMID:25583991; IPI with AT1G72530 PMID:25583991; IPI with MORF3 PMID:25583991; IPI with RIP1 PMID:25583991; 1 more
- MORF9 (plastid developmental protein DAG): enables, IPI with AT1G32580 PMID:25583991; IPI with AGI_LocusCode:AT2G33430 PMID:25583991; IPI with RIP1 PMID:25583991
- RHD1 (NAD(P)-binding Rossmann-fold superfamily protein): enables, IPI with UGE1, UGE3, UGE5, UGE2 PMID:16644739
- RIP1 (cobalt ion binding protein): enables, IPI with MORF9 PMID:25583991; IPI with AT1G72530 PMID:25583991; IPI with AGI_LocusCode:AT2G33430 PMID:25583991; IPI with MORF6 PMID:25583991; 3 more
- SUV2 (protein dimerization): enables, IPI with SUV2 PMID:19619159
- UGE3 (UDP-D-glucose/UDP-D-galactose 4-epimerase 3): enables, IPI with UGE1, UGE3, UGE5, UGE2 PMID:16644739
- VEP1 (NAD(P)-binding Rossmann-fold superfamily protein): enables, IPI with VEP1 PMID:30172078

Genes annotated directly: enables, IEA (335):
AG AGL102 AGL103 AGL104 AGL105 AGL12 AGL13 AGL14 AGL15 AGL16 AGL17 AGL18 AGL19 AGL20 AGL21 AGL23 AGL24 AGL28 AGL29 AGL30 AGL31 AGL33 AGL34 AGL36 AGL38
AGL39 AGL42 AGL43 AGL44 AGL46 AGL48 AGL49 AGL50 AGL51 AGL52 AGL53 AGL54 AGL55 AGL56 AGL57 AGL58 AGL59 AGL6 AGL61 AGL62 AGL64 AGL65 AGL66 AGL67 AGL71
AGL72 AGL75 AGL76 AGL77 AGL78 AGL79 AGL8 AGL80 AGL81 AGL82 AGL83 AGL85 AGL86 AGL87 AGL89 AGL90 AGL91 AGL92 AGL93 AGL94 AGL95 AGL96 AGL97 AGL98 AGL99
AIB AIF1 ALC AMS AP1 AP3 APTX AT1G01260 AT1G03040 AT1G05710 AT1G05805 AT1G06170 AT1G09250 AT1G10120 AT1G10585 AT1G10586 AT1G10610 AT1G12540 AT1G14810 AT1G17310 AT1G18560 AT1G19260 AT1G22490 AT1G27660 AT1G29950
AT1G30670 AT1G31050 AT1G33030 AT1G33070 AT1G48150 AT1G49830 AT1G51990 AT1G61660 AT1G62975 AT1G63140 AT1G64625 AT1G68240 AT1G68810 AT1G68920 AT1G71200 AT1G72210 AT1G72350 AT1G77520 AT1G77530 AT1G79740 AT2G06500 AT2G06541 AT2G14760 AT2G16040 AT2G19960
AT2G20100 AT2G22750 AT2G22760 AT2G31210 AT2G31215 AT2G31220 AT2G31730 AT2G34820 AT2G40200 AT2G41130 AT2G42300 AT2G43140 AT2G46810 AT3G05860 AT3G06590 AT3G07340 AT3G13010 AT3G13020 AT3G13030 AT3G17100 AT3G17450 AT3G19500 AT3G20640 AT3G21330 AT3G22100
AT3G22220 AT3G23690 AT3G53140 AT3G56220 AT3G56770 AT3G57800 AT3G61950 AT4G00870 AT4G01460 AT4G05170 AT4G10200 AT4G15020 AT4G16430 AT4G20970 AT4G25400 AT4G25410 AT4G28790 AT4G28800 AT4G28811 AT4G28815 AT4G29100 AT4G29930 AT4G30410 AT4G35160 AT4G36590
AT4G37435 AT4G37850 AT4G38070 AT5G01305 AT5G09460 AT5G10570 AT5G26630 AT5G26865 AT5G27810 AT5G27944 AT5G31412 AT5G33406 AT5G38620 AT5G43175 AT5G48560 AT5G49420 AT5G50010 AT5G50915 AT5G51780 AT5G51790 AT5G53810 AT5G55690 AT5G56960 AT5G57150 AT5G62610
AT5G65320 ATE2F2 ATMYC1 ATRPAC42 B70 BEE1 BEE2 BEE3 bHLH071 bHLH093 BHLH100 BHLH101 bHLH104 bHLH11 bHLH115 bHLH121 BHLH32 bHLH34 bHLH38 bHLH39 BHLH92 BIM1 BIM2 BIM3 BNQ2
BNQ3 BPEp BS1 bZIP BZIP25 bZIP3 bZIP4 bZIP42 bZIP43 bZIP48 bZIP58 bZIP70 BZIP9 BZO2H1 BZO2H3 CAL CES CIB1 CIB5 CPUORF7 DAYSLEEPER DYT1 E2F1 E2F3 EGL3
FBH1 FBH2 FBH3 FBH4 FLC FMA FRU GL3 GOA HBI1 HEC1 HEC2 HEC3 HFR1 HIP1 IBH1 ICE1 IGMT1 IGMT2 IGMT3 IGMT4 IGMT5 ILR3 IND KDR
LHW LRL1 LRL2 LRL3 MAF1 MAF3 MAF4 MAF5 MEE8 MUTE MYC2 MYC3 MYC4 NAI1 NIG1 NRPB11 NRPB3 NRPE3B OMT1 PDX1.1 PDX1.2 PHE1 PI PIF3 PIF4
PIF7 PIL1 PIL2 PIL5 PIL6 PRE1 PRE5 PYE RGE1 RHD6 RPAC43 RPC14 rpoA RSL1 RSL2 RSL4 RSR4 SAC51 SCRM2 SEP1 SEP2 SEP3 SEP4 SHP1 SHP2
SPCH SPT STK SVP TDX TT16 TT8 UNE10 UNE12 UPB1
